# resistance to chemicals: increased (cyanide)

Organism: Candida albicans SC5314
Source: Candida Genome Database phenotype annotations

Genes whose perturbation gives this phenotype (1):
- CCP1 (cytochrome-c peroxidase): null, homozygous diploid, classical genetics PMID:29031807

Parent terms: is a resistance to chemicals: increased
